# iron-responsive element binding

Organism: Bos taurus
Source: Gene Ontology annotations
Aspect: molecular function
Evidence codes: IBA biological aspect of ancestor; IDA direct assay; IEA electronic annotation; ISS sequence or structural similarity

Binding to an iron-responsive element, a regulatory sequence found in the 5'- and 3'-untranslated regions of mRNAs encoding many iron-binding proteins.

Genes annotated directly (2):
- ACO1 (aconitase 1): enables, IDA PMID:1281544; IEA; ISS; IBA
- IREB2 (iron responsive element binding protein 2): enables, IBA; IEA

Identifier: GO:0030350
Synonyms: IRE binding
Parent terms: is a mRNA binding
